# reciprocal meiotic recombination (GO:0007131)

Organism: Homo sapiens
Source: miEAA, GO Annotations indirect mature

microRNAs (424):
hsa-let-7a-5p, hsa-miR-1-3p, hsa-miR-100-5p, hsa-miR-101-3p, hsa-miR-101-5p, hsa-miR-103a-3p, hsa-miR-106a-5p, hsa-miR-107, hsa-miR-1182, hsa-miR-1193, hsa-miR-1200, hsa-miR-1207-5p, hsa-miR-122-3p, hsa-miR-122-5p, hsa-miR-1224-3p, hsa-miR-1225-3p, hsa-miR-1228-3p, hsa-miR-122b-3p, hsa-miR-124-3p, hsa-miR-1252-3p, hsa-miR-1253, hsa-miR-1271-3p, hsa-miR-1273h-5p, hsa-miR-1279, hsa-miR-1292-5p,
hsa-miR-1296-3p, hsa-miR-1301-5p, hsa-miR-1304-3p, hsa-miR-1306-5p, hsa-miR-130b-5p, hsa-miR-142-3p, hsa-miR-143-5p, hsa-miR-1470, hsa-miR-149-3p, hsa-miR-149-5p, hsa-miR-151a-3p, hsa-miR-155-5p, hsa-miR-15a-5p, hsa-miR-16-5p, hsa-miR-17-5p, hsa-miR-181a-2-3p, hsa-miR-181a-5p, hsa-miR-181b-5p, hsa-miR-181c-5p, hsa-miR-181d-5p, hsa-miR-1827, hsa-miR-185-5p, hsa-miR-186-3p, hsa-miR-187-3p, hsa-miR-18a-3p,
hsa-miR-18a-5p, hsa-miR-18b-5p, hsa-miR-1909-3p, hsa-miR-191-5p, hsa-miR-1910-3p, hsa-miR-1915-3p, hsa-miR-192-5p, hsa-miR-193b-3p, hsa-miR-197-3p, hsa-miR-1976, hsa-miR-19b-3p, hsa-miR-203a-3p, hsa-miR-2053, hsa-miR-20a-3p, hsa-miR-21-3p, hsa-miR-210-3p, hsa-miR-2110, hsa-miR-212-5p, hsa-miR-214-5p, hsa-miR-215-5p, hsa-miR-218-5p, hsa-miR-219a-1-3p, hsa-miR-219b-3p, hsa-miR-221-3p, hsa-miR-223-3p,
hsa-miR-23a-5p, hsa-miR-23b-3p, hsa-miR-23b-5p, hsa-miR-24-3p, hsa-miR-2467-3p, hsa-miR-25-3p, hsa-miR-26a-5p, hsa-miR-26b-5p, hsa-miR-27a-3p, hsa-miR-27b-3p, hsa-miR-296-3p, hsa-miR-29a-3p, hsa-miR-29b-3p, hsa-miR-29c-3p, hsa-miR-302c-3p, hsa-miR-302f, hsa-miR-30a-5p, hsa-miR-30b-3p, hsa-miR-30b-5p, hsa-miR-30c-1-3p, hsa-miR-30c-2-3p, hsa-miR-30c-5p, hsa-miR-30d-5p, hsa-miR-30e-5p, hsa-miR-3121-3p,
hsa-miR-3124-3p, hsa-miR-3133, hsa-miR-3136-3p, hsa-miR-3138, hsa-miR-3144-3p, hsa-miR-3144-5p, hsa-miR-3148, hsa-miR-3149, hsa-miR-3150b-3p, hsa-miR-3160-3p, hsa-miR-3160-5p, hsa-miR-3165, hsa-miR-3173-3p, hsa-miR-3174, hsa-miR-3175, hsa-miR-3179, hsa-miR-3181, hsa-miR-3189-5p, hsa-miR-3190-5p, hsa-miR-3191-3p, hsa-miR-3192-5p, hsa-miR-32-5p, hsa-miR-3200-5p, hsa-miR-324-5p, hsa-miR-328-3p,
hsa-miR-328-5p, hsa-miR-335-3p, hsa-miR-335-5p, hsa-miR-346, hsa-miR-34a-5p, hsa-miR-3612, hsa-miR-3613-3p, hsa-miR-363-3p, hsa-miR-3663-3p, hsa-miR-367-3p, hsa-miR-3672, hsa-miR-3675-3p, hsa-miR-3685, hsa-miR-3689a-3p, hsa-miR-3689b-3p, hsa-miR-3689c, hsa-miR-3689d, hsa-miR-3691-5p, hsa-miR-371a-5p, hsa-miR-371b-5p, hsa-miR-372-5p, hsa-miR-373-3p, hsa-miR-373-5p, hsa-miR-374a-5p, hsa-miR-375-3p,
hsa-miR-376c-3p, hsa-miR-377-3p, hsa-miR-377-5p, hsa-miR-378a-5p, hsa-miR-383-3p, hsa-miR-383-5p, hsa-miR-384, hsa-miR-3919, hsa-miR-3925-3p, hsa-miR-3925-5p, hsa-miR-3926, hsa-miR-3929, hsa-miR-3934-5p, hsa-miR-3944-5p, hsa-miR-411-5p, hsa-miR-421, hsa-miR-4252, hsa-miR-4261, hsa-miR-4262, hsa-miR-4267, hsa-miR-4271, hsa-miR-4279, hsa-miR-4286, hsa-miR-4294, hsa-miR-4306,
hsa-miR-4318, hsa-miR-432-3p, hsa-miR-432-5p, hsa-miR-4321, hsa-miR-4324, hsa-miR-4325, hsa-miR-4428, hsa-miR-4433a-3p, hsa-miR-4433b-3p, hsa-miR-4438, hsa-miR-4446-5p, hsa-miR-4452, hsa-miR-4454, hsa-miR-4478, hsa-miR-4481, hsa-miR-4487, hsa-miR-4496, hsa-miR-4506, hsa-miR-4510, hsa-miR-4524b-3p, hsa-miR-4537, hsa-miR-455-3p, hsa-miR-4633-3p, hsa-miR-4635, hsa-miR-4639-3p,
hsa-miR-4640-5p, hsa-miR-4644, hsa-miR-4649-3p, hsa-miR-4652-5p, hsa-miR-4668-5p, hsa-miR-4676-5p, hsa-miR-4680-3p, hsa-miR-4683, hsa-miR-4684-5p, hsa-miR-4689, hsa-miR-4691-3p, hsa-miR-4695-5p, hsa-miR-4710, hsa-miR-4712-5p, hsa-miR-4722-3p, hsa-miR-4722-5p, hsa-miR-4723-5p, hsa-miR-4725-3p, hsa-miR-4726-3p, hsa-miR-4726-5p, hsa-miR-4727-5p, hsa-miR-4728-5p, hsa-miR-4735-3p, hsa-miR-4735-5p, hsa-miR-4745-5p,
hsa-miR-4747-3p, hsa-miR-4747-5p, hsa-miR-4749-3p, hsa-miR-4753-3p, hsa-miR-4755-5p, hsa-miR-4763-3p, hsa-miR-4766-5p, hsa-miR-4768-3p, hsa-miR-4768-5p, hsa-miR-4769-3p, hsa-miR-4775, hsa-miR-4784, hsa-miR-4786-5p, hsa-miR-4800-5p, hsa-miR-484, hsa-miR-485-3p, hsa-miR-485-5p, hsa-miR-488-3p, hsa-miR-490-3p, hsa-miR-491-5p, hsa-miR-493-3p, hsa-miR-498-5p, hsa-miR-5003-3p, hsa-miR-5006-3p, hsa-miR-5007-3p,
hsa-miR-5008-5p, hsa-miR-508-5p, hsa-miR-509-3p, hsa-miR-5093, hsa-miR-511-5p, hsa-miR-513a-5p, hsa-miR-513c-5p, hsa-miR-514b-5p, hsa-miR-5196-5p, hsa-miR-520f-3p, hsa-miR-539-3p, hsa-miR-543, hsa-miR-544a, hsa-miR-544b, hsa-miR-548s, hsa-miR-550a-3-5p, hsa-miR-550a-5p, hsa-miR-550b-2-5p, hsa-miR-5571-3p, hsa-miR-558, hsa-miR-5580-3p, hsa-miR-5584-5p, hsa-miR-5587-5p, hsa-miR-564, hsa-miR-5681a,
hsa-miR-569, hsa-miR-5690, hsa-miR-5698, hsa-miR-570-3p, hsa-miR-571, hsa-miR-572, hsa-miR-574-5p, hsa-miR-575, hsa-miR-590-3p, hsa-miR-604, hsa-miR-6073, hsa-miR-6077, hsa-miR-6081, hsa-miR-6086, hsa-miR-6124, hsa-miR-6127, hsa-miR-6129, hsa-miR-6130, hsa-miR-6133, hsa-miR-6134, hsa-miR-615-3p, hsa-miR-616-5p, hsa-miR-636, hsa-miR-642a-5p, hsa-miR-646,
hsa-miR-647, hsa-miR-648, hsa-miR-6499-3p, hsa-miR-650, hsa-miR-6500-5p, hsa-miR-6501-3p, hsa-miR-6502-5p, hsa-miR-6504-3p, hsa-miR-6510-3p, hsa-miR-6511a-5p, hsa-miR-6512-5p, hsa-miR-6514-3p, hsa-miR-6516-5p, hsa-miR-660-3p, hsa-miR-665, hsa-miR-6715a-3p, hsa-miR-6722-3p, hsa-miR-6727-3p, hsa-miR-6730-5p, hsa-miR-6731-5p, hsa-miR-6746-5p, hsa-miR-6747-3p, hsa-miR-6759-3p, hsa-miR-6760-5p, hsa-miR-6762-3p,
hsa-miR-6762-5p, hsa-miR-6764-5p, hsa-miR-6767-3p, hsa-miR-6769a-3p, hsa-miR-6770-5p, hsa-miR-6771-3p, hsa-miR-6771-5p, hsa-miR-6779-5p, hsa-miR-6780a-5p, hsa-miR-6780b-5p, hsa-miR-6783-5p, hsa-miR-6785-5p, hsa-miR-6788-5p, hsa-miR-6790-3p, hsa-miR-6791-3p, hsa-miR-6794-3p, hsa-miR-6795-5p, hsa-miR-6796-3p, hsa-miR-6799-5p, hsa-miR-6800-3p, hsa-miR-6808-5p, hsa-miR-6809-3p, hsa-miR-6810-5p, hsa-miR-6811-3p, hsa-miR-6813-3p,
hsa-miR-6817-5p, hsa-miR-6819-3p, hsa-miR-6821-3p, hsa-miR-6825-5p, hsa-miR-6828-5p, hsa-miR-6829-3p, hsa-miR-6830-3p, hsa-miR-6833-3p, hsa-miR-6840-3p, hsa-miR-6842-3p, hsa-miR-6845-5p, hsa-miR-6847-3p, hsa-miR-6849-3p, hsa-miR-6851-5p, hsa-miR-6858-3p, hsa-miR-6858-5p, hsa-miR-6864-3p, hsa-miR-6869-5p, hsa-miR-6870-5p, hsa-miR-6871-5p, hsa-miR-6872-3p, hsa-miR-6873-5p, hsa-miR-6874-5p, hsa-miR-6877-3p, hsa-miR-6878-5p,
hsa-miR-6883-5p, hsa-miR-6884-5p, hsa-miR-6885-5p, hsa-miR-6887-3p, hsa-miR-6887-5p, hsa-miR-6888-5p, hsa-miR-6891-5p, hsa-miR-6893-5p, hsa-miR-7106-5p, hsa-miR-7108-3p, hsa-miR-7109-5p, hsa-miR-711, hsa-miR-7111-5p, hsa-miR-7113-5p, hsa-miR-7114-5p, hsa-miR-7151-3p, hsa-miR-7155-3p, hsa-miR-7160-5p, hsa-miR-764, hsa-miR-766-3p, hsa-miR-766-5p, hsa-miR-769-5p, hsa-miR-770-5p, hsa-miR-7702, hsa-miR-7703,
hsa-miR-7706, hsa-miR-7847-3p, hsa-miR-7851-3p, hsa-miR-7854-3p, hsa-miR-7855-5p, hsa-miR-7975, hsa-miR-7977, hsa-miR-8070, hsa-miR-8085, hsa-miR-874-5p, hsa-miR-875-3p, hsa-miR-877-3p, hsa-miR-885-5p, hsa-miR-891a-3p, hsa-miR-921, hsa-miR-92a-1-5p, hsa-miR-92a-3p, hsa-miR-92b-3p, hsa-miR-93-3p, hsa-miR-940, hsa-miR-96-5p, hsa-miR-99a-3p, hsa-miR-99a-5p, hsa-miR-99b-3p
